DOLK (Homo sapiens): relations recorded in MSigDB transcription factor motif sets

DOLK has its expression controlled by E2F1; ESRRA; FOXN1; MYC; SP1; SREBF1; TFDP1; YY1.